# auxotrophy (myo-inositol) (part 2 of 2)

Organism: Saccharomyces cerevisiae S288C
Source: Saccharomyces Genome Database phenotype annotations

Genes whose perturbation gives this phenotype, continued:
- SER3: null, homozygous diploid, systematic mutation set PMID:21136082
- ERG3: null, homozygous diploid, systematic mutation set PMID:21136082
- TIF4632: null, homozygous diploid, systematic mutation set PMID:21136082
- FUB1: null, homozygous diploid, systematic mutation set PMID:21136082
- CDC50: null, homozygous diploid, systematic mutation set PMID:21136082
- TRM10: null, homozygous diploid, systematic mutation set PMID:21136082
- RPP1A: null, homozygous diploid, systematic mutation set PMID:21136082
- CSF1: null, homozygous diploid, systematic mutation set PMID:21136082
- CBS1: null, homozygous diploid, systematic mutation set PMID:21136082
- HPT1: null, homozygous diploid, systematic mutation set PMID:21136082
- RPL14A: null, homozygous diploid, systematic mutation set PMID:21136082
- CNB1 (calcineurin regulatory subunit B): null, homozygous diploid, systematic mutation set PMID:21136082
- VMA21: null, homozygous diploid, systematic mutation set PMID:21136082
- GLO3: null, homozygous diploid, systematic mutation set PMID:21136082
- SIP1: null, homozygous diploid, systematic mutation set PMID:21136082
- MPC2: null, homozygous diploid, systematic mutation set PMID:21136082
- FAR3: null, homozygous diploid, systematic mutation set PMID:21136082
- ACF4: null, homozygous diploid, systematic mutation set PMID:21136082
- SCS22 (phospholipid metabolism-regulating protein SCS22): null, homozygous diploid, systematic mutation set PMID:21136082
- GPB1: null, homozygous diploid, systematic mutation set PMID:21136082
- SOK2: null, homozygous diploid, systematic mutation set PMID:21136082
- TRM11: null, homozygous diploid, systematic mutation set PMID:21136082
- RIE1: null, homozygous diploid, systematic mutation set PMID:21136082
- CCR4: null, classical genetics, leaky PMID:12395202
- ARD1: null, homozygous diploid, systematic mutation set PMID:21136082
- SIC1: null, homozygous diploid, systematic mutation set PMID:21136082
- KRE1: null, homozygous diploid, systematic mutation set PMID:21136082
- TCA17: null, homozygous diploid, systematic mutation set PMID:21136082
- SHR5: null, homozygous diploid, systematic mutation set PMID:21136082
- ELF1: null, homozygous diploid, systematic mutation set PMID:21136082
- LRS4: null, homozygous diploid, systematic mutation set PMID:21136082
- ECM30 (Ecm30p): null, homozygous diploid, systematic mutation set PMID:21136082
- SFT2: null, homozygous diploid, systematic mutation set PMID:21136082
- BUR2: unspecified, classical genetics PMID:8293972
- VMA13: null, homozygous diploid, systematic mutation set PMID:21136082
- AHK1: null, homozygous diploid, systematic mutation set PMID:21136082
- HSV2: null, homozygous diploid, systematic mutation set PMID:21136082
- DBF2: null, homozygous diploid, systematic mutation set PMID:21136082
- RPS7A: null, homozygous diploid, systematic mutation set PMID:21136082
- VAM3: null, homozygous diploid, systematic mutation set PMID:21136082
- GPD1: null, homozygous diploid, systematic mutation set PMID:21136082
- ZEO1: null, homozygous diploid, systematic mutation set PMID:21136082
- PMR1: null, homozygous diploid, systematic mutation set PMID:21136082
- TMA20: null, homozygous diploid, systematic mutation set PMID:21136082
- YOR012W: null, homozygous diploid, systematic mutation set PMID:21136082
- CIS3: null, homozygous diploid, systematic mutation set PMID:21136082
- GRX6: null, homozygous diploid, systematic mutation set PMID:21136082
- YPL264C: null, homozygous diploid, systematic mutation set PMID:21136082
- BCK2 (Bck2p): null, homozygous diploid, systematic mutation set PMID:21136082
- HUR1: null, homozygous diploid, systematic mutation set PMID:21136082
- DUF1: null, homozygous diploid, systematic mutation set PMID:21136082
- ATG1: null, homozygous diploid, systematic mutation set PMID:21136082
- ERG5: null, homozygous diploid, systematic mutation set PMID:21136082
- SPI1: null, homozygous diploid, systematic mutation set PMID:21136082
- RPL24A: null, homozygous diploid, systematic mutation set PMID:21136082
- CLB1: null, homozygous diploid, systematic mutation set PMID:21136082
- VPS28: null, homozygous diploid, systematic mutation set PMID:21136082
- FAR11: null, homozygous diploid, systematic mutation set PMID:21136082
- SCS2: null, classical genetics, elevated temperature (34°C) PMID:9537365; null, classical genetics, elevated temperature (37°C) PMID:15455074; reduction of function, classical genetics, elevated temperature (37°C) PMID:15455074; 2 more
- GTS1: null, homozygous diploid, systematic mutation set PMID:21136082
- SLX8: null, homozygous diploid, systematic mutation set PMID:21136082
- EMC1: null, homozygous diploid, systematic mutation set PMID:21136082
- ARV1: null, homozygous diploid, systematic mutation set PMID:21136082
- FPS1: null, homozygous diploid, systematic mutation set PMID:21136082
- SLM1: null, homozygous diploid, systematic mutation set PMID:21136082
- BMH1: null, homozygous diploid, systematic mutation set PMID:21136082
- ENV9: null, homozygous diploid, systematic mutation set PMID:21136082
- TPS2: null, homozygous diploid, systematic mutation set PMID:21136082
- SEC14: conditional, classical genetics, semi-permissive temperature (33°C), leaky PMID:15371354
- HSL7: null, homozygous diploid, systematic mutation set PMID:21136082
- TPM1: null, homozygous diploid, systematic mutation set PMID:21136082
- TRM8: null, homozygous diploid, systematic mutation set PMID:21136082
- VMA1: null, homozygous diploid, systematic mutation set PMID:21136082
- UBX4: null, homozygous diploid, systematic mutation set PMID:21136082
- SCS3: null, classical genetics PMID:22927826
- HCR1: null, homozygous diploid, systematic mutation set PMID:21136082
- SPT4 (transcription elongation factor SPT4): null, homozygous diploid, systematic mutation set PMID:21136082
- YET3: null, classical genetics PMID:20378542
- SLM4: null, homozygous diploid, systematic mutation set PMID:21136082
- TOR1: null, homozygous diploid, systematic mutation set PMID:21136082
- PMT1: null, homozygous diploid, systematic mutation set PMID:21136082
- EOS1: null, homozygous diploid, systematic mutation set PMID:21136082
- DSK2: null, homozygous diploid, systematic mutation set PMID:21136082
- YOL107W: null, homozygous diploid, systematic mutation set PMID:21136082
- SPT3 (transcriptional regulator SPT3): null, homozygous diploid, systematic mutation set PMID:21136082
- DGR2: null, homozygous diploid, systematic mutation set PMID:21136082
- YJL193W: null, homozygous diploid, systematic mutation set PMID:21136082
- HXT8 (hexose transporter HXT8): null, homozygous diploid, systematic mutation set PMID:21136082
- ATO3: null, homozygous diploid, systematic mutation set PMID:21136082
- RGA2: null, homozygous diploid, systematic mutation set PMID:21136082
- TRP4: null, homozygous diploid, systematic mutation set PMID:21136082
- ALG6: null, homozygous diploid, systematic mutation set PMID:21136082
- ELM1 (serine/threonine protein kinase ELM1): null, homozygous diploid, systematic mutation set PMID:21136082
- UTR2: null, homozygous diploid, systematic mutation set PMID:21136082
- RAD51: null, homozygous diploid, systematic mutation set PMID:21136082
- MET16: null, homozygous diploid, systematic mutation set PMID:21136082
- BUD23: null, homozygous diploid, systematic mutation set PMID:21136082
- MNR2: null, homozygous diploid, systematic mutation set PMID:21136082
- COM2: null, homozygous diploid, systematic mutation set PMID:21136082
- RTF1: null, classical genetics, leaky PMID:12395202
- TSA1: null, homozygous diploid, systematic mutation set PMID:21136082
- BRE2: null, homozygous diploid, systematic mutation set PMID:21136082
- SXM1: null, homozygous diploid, systematic mutation set PMID:21136082
- VMA16: null, homozygous diploid, systematic mutation set PMID:21136082
- SGF73 (deubiquitination module subunit SGF73): null, homozygous diploid, systematic mutation set PMID:21136082
- NAT1: null, homozygous diploid, systematic mutation set PMID:21136082
- SEC72: null, homozygous diploid, systematic mutation set PMID:21136082
- RRD1: null, homozygous diploid, systematic mutation set PMID:21136082
- UFD2: null, homozygous diploid, systematic mutation set PMID:21136082
- SKN7: null, homozygous diploid, systematic mutation set PMID:21136082
- BUD22: null, homozygous diploid, systematic mutation set PMID:21136082
- TRS65: null, homozygous diploid, systematic mutation set PMID:21136082
- GRX4: null, homozygous diploid, systematic mutation set PMID:21136082
- HST1: null, homozygous diploid, systematic mutation set PMID:21136082
- GPD2: null, homozygous diploid, systematic mutation set PMID:21136082
- VAM6: null, homozygous diploid, systematic mutation set PMID:21136082
- TAL1: null, homozygous diploid, systematic mutation set PMID:21136082
- DOA1: null, homozygous diploid, systematic mutation set PMID:21136082
- PCL6: null, homozygous diploid, systematic mutation set PMID:21136082
- PRE9: null, homozygous diploid, systematic mutation set PMID:21136082
- GCN3: null, homozygous diploid, systematic mutation set PMID:21136082
- ASF1: null, homozygous diploid, systematic mutation set PMID:21136082
- EMC5: null, homozygous diploid, systematic mutation set PMID:21136082
- TPI1: conditional, classical genetics, permissive temperature (30°C) PMID:16221686
- MID2: null, homozygous diploid, systematic mutation set PMID:21136082
- URH1: null, homozygous diploid, systematic mutation set PMID:21136082
- NKP2 (Nkp2p): null, homozygous diploid, systematic mutation set PMID:21136082
- ARR3 (Arr3p): null, homozygous diploid, systematic mutation set PMID:21136082
- IES4: null, homozygous diploid, systematic mutation set PMID:21136082
- SPP1: null, homozygous diploid, systematic mutation set PMID:21136082
- ALG8: null, homozygous diploid, systematic mutation set PMID:21136082
- MSB2: null, homozygous diploid, systematic mutation set PMID:21136082
- TCD2: null, homozygous diploid, systematic mutation set PMID:21136082
- IES1 (Ies1p): null, homozygous diploid, systematic mutation set PMID:21136082
- IRC25: null, homozygous diploid, systematic mutation set PMID:21136082
- UBA4: null, homozygous diploid, systematic mutation set PMID:21136082
- PEA2: null, homozygous diploid, systematic mutation set PMID:21136082
- HFI1 (Hfi1p): null, classical genetics PMID:9154821
- CIN2: null, homozygous diploid, systematic mutation set PMID:21136082
- SAC7: null, homozygous diploid, systematic mutation set PMID:21136082
- SMF1: null, homozygous diploid, systematic mutation set PMID:21136082
- VPH2: null, homozygous diploid, systematic mutation set PMID:21136082
- PDC5: null, homozygous diploid, systematic mutation set PMID:21136082
- SUR2: null, homozygous diploid, systematic mutation set PMID:21136082
- YKR070W: null, homozygous diploid, systematic mutation set PMID:21136082
- COG8: null, homozygous diploid, systematic mutation set PMID:21136082
- ANY1: null, homozygous diploid, systematic mutation set PMID:21136082
- RCY1: null, homozygous diploid, systematic mutation set PMID:21136082
- TOS3: null, homozygous diploid, systematic mutation set PMID:21136082
- INO2 (Ino2p): unspecified, classical genetics PMID:6392853; unspecified, classical genetics PMID:17249096
- TLG2: null, homozygous diploid, systematic mutation set PMID:21136082
- VMA3: null, homozygous diploid, systematic mutation set PMID:21136082
- TIF4631 (translation initiation factor eIF4G): null, homozygous diploid, systematic mutation set PMID:21136082
- PSG1: null, homozygous diploid, systematic mutation set PMID:21136082
- BRE1: null, homozygous diploid, systematic mutation set PMID:21136082
- NEW1: null, homozygous diploid, systematic mutation set PMID:21136082
- BUD20: null, homozygous diploid, systematic mutation set PMID:21136082
- IXR1: null, homozygous diploid, systematic mutation set PMID:21136082
- SWM1: null, homozygous diploid, systematic mutation set PMID:21136082
- SOP4: null, homozygous diploid, systematic mutation set PMID:21136082
- RAD6: null, homozygous diploid, systematic mutation set PMID:21136082
- AST2: null, homozygous diploid, systematic mutation set PMID:21136082
- ALF1: null, homozygous diploid, systematic mutation set PMID:21136082
- BUD21 (Bud21p): null, homozygous diploid, systematic mutation set PMID:21136082
- TMA19: null, homozygous diploid, systematic mutation set PMID:21136082
- RPL21A: null, homozygous diploid, systematic mutation set PMID:21136082
- AIP1 (Aip1p): null, homozygous diploid, systematic mutation set PMID:21136082
- YER152C: null, homozygous diploid, systematic mutation set PMID:21136082
- PET20: null, homozygous diploid, systematic mutation set PMID:21136082
- VPS41: null, homozygous diploid, systematic mutation set PMID:21136082
- SOH1: null, homozygous diploid, systematic mutation set PMID:21136082
- RLM1: null, homozygous diploid, systematic mutation set PMID:21136082
- AIM46: null, homozygous diploid, systematic mutation set PMID:21136082
- SIN4: null, homozygous diploid, systematic mutation set PMID:21136082
- UBP15: null, homozygous diploid, systematic mutation set PMID:21136082
- EFT2: null, homozygous diploid, systematic mutation set PMID:21136082
- PBA1: null, homozygous diploid, systematic mutation set PMID:21136082
- SWD3: null, homozygous diploid, systematic mutation set PMID:21136082
- HMO1: null, homozygous diploid, systematic mutation set PMID:21136082
- SGS1: null, homozygous diploid, systematic mutation set PMID:21136082
- ERG6: null, homozygous diploid, systematic mutation set PMID:21136082
- SCT1: null, homozygous diploid, systematic mutation set PMID:21136082
- LGE1: null, homozygous diploid, systematic mutation set PMID:21136082
- RPS0B: null, homozygous diploid, systematic mutation set PMID:21136082
- LST7: null, homozygous diploid, systematic mutation set PMID:21136082
- YPR1: null, homozygous diploid, systematic mutation set PMID:21136082
- FYV6: null, homozygous diploid, systematic mutation set PMID:21136082
- ACK1: null, homozygous diploid, systematic mutation set PMID:21136082
- NAB6 (Nab6p): null, homozygous diploid, systematic mutation set PMID:21136082
- DIE2: null, homozygous diploid, systematic mutation set PMID:21136082
- NUC1: null, homozygous diploid, systematic mutation set PMID:21136082
- THI7: null, homozygous diploid, systematic mutation set PMID:21136082
- GPB2: null, homozygous diploid, systematic mutation set PMID:21136082
- PMT2: null, homozygous diploid, systematic mutation set PMID:21136082
- ROM2: null, homozygous diploid, systematic mutation set PMID:21136082
- RCI37: null, homozygous diploid, systematic mutation set PMID:21136082
- TPS1: null, homozygous diploid, systematic mutation set PMID:21136082
- IML3: null, homozygous diploid, systematic mutation set PMID:21136082
- NGG1: null, homozygous diploid, systematic mutation set PMID:21136082
- GIT1 (Git1p): null, homozygous diploid, systematic mutation set PMID:21136082
- GGA1 (ubiquitin-binding protein): null, homozygous diploid, systematic mutation set PMID:21136082
- STM1 (Stm1p): null, homozygous diploid, systematic mutation set PMID:21136082
- ADK1: null, homozygous diploid, systematic mutation set PMID:21136082
- AGE2: null, homozygous diploid, systematic mutation set PMID:21136082
- CKS1: null, classical genetics PMID:15467473
- SRB5: null, classical genetics, leaky PMID:12395202
- FIG2: null, homozygous diploid, systematic mutation set PMID:21136082

Parent terms: is a auxotrophy
